Organism: Mus musculus
Source: miEAA, GO Annotations indirect mature

microRNAs (1):
mmu-miR-425-5p

microRNA set: negative regulation of long-term synaptic depression (GO:1900453)
